# WAY-628741

Organism: Homo sapiens
Source: Probes & Drugs

Targets (6):
- LMNA (lamin A/C): biochemical pActivity 5.45
- RAB9A (RAB9A, member RAS oncogene family): biochemical pActivity 6.2
- SMN1 (survival of motor neuron 1, telomeric): biochemical pActivity 5.55
- KDM4E (lysine demethylase 4E): biochemical pActivity 4.75
- ALDH1A1 (aldehyde dehydrogenase 1 family member A1): biochemical pActivity 4.45
- NPC1 (NPC intracellular cholesterol transporter 1): biochemical pActivity 6.1
